Organism: Mus musculus
Source: DIANA-TarBase v9

Targets supported by HITS-CLIP (1):
Syvn1

microRNA: mmu-miR-7679-5p
